GO term: energy transducer activity
Species: Pseudomonas aeruginosa PAO1
Database: Gene Ontology annotations
Description: The biological transducer activity that accepts energy and converts it to another form, often by transfer to another molecule within the cell.
Identifier: GO:0031992
Parent terms: is a molecular transducer activity
Aspect: molecular function
Evidence codes: IBA biological aspect of ancestor; IEA electronic annotation

Genes annotated directly (3):
- tonB: enables, IEA; IBA
- tonB2 (transporter TonB): enables, IEA; IBA
- tonB3 (transporter TonB): enables, IBA; IEA
